Organism: Rattus norvegicus
Source: Gene Ontology annotations
Aspect: cellular component
Evidence codes: IBA biological aspect of ancestor; IEA electronic annotation; ISO sequence orthology; ISS sequence or structural similarity

Genes annotated directly (8):
- Polr2m (RNA polymerase II subunit M): part of, ISS; ISO
- Brf2: part of, IBA
- Rpap2 (RNA polymerase II associated protein 2): part of, ISS; ISO
- Rprd1b (regulation of nuclear pre-mRNA domain containing 1B): part of, IEA; ISO
- Rprd2 (regulation of nuclear pre-mRNA domain containing 2): part of, IEA; ISO
- Ercc3 (ERCC excision repair 3, TFIIH core complex helicase subunit): part of, IBA
- Gtf2b: part of, IBA
- Rprd1a (regulation of nuclear pre-mRNA domain containing 1A): part of, IEA; ISO

Genes annotated directly: part of, ISO (27):
- Gtf2a1
- Gtf2h3
- LOC134483117 (DNA-directed RNA polymerase II subunit GRINL1A-like)
- LOC134483124 (DNA-directed RNA polymerase II subunit GRINL1A-like)
- LOC134483125 (DNA-directed RNA polymerase II subunit GRINL1A-like)
- LOC134483147 (DNA-directed RNA polymerase II subunit GRINL1A-like)
- LOC134483148 (DNA-directed RNA polymerase II subunit GRINL1A-like)
- LOC134483149 (DNA-directed RNA polymerase II subunit GRINL1A-like)
- LOC134483161 (DNA-directed RNA polymerase II subunit GRINL1A-like)
- LOC134483171 (DNA-directed RNA polymerase II subunit GRINL1A-like)
- LOC134483182 (DNA-directed RNA polymerase II subunit GRINL1A-like)
- LOC134483184 (DNA-directed RNA polymerase II subunit GRINL1A-like)
- LOC134483213 (DNA-directed RNA polymerase II subunit GRINL1A-like)
- LOC134483217 (DNA-directed RNA polymerase II subunit GRINL1A-like)
- LOC134483230 (DNA-directed RNA polymerase II subunit GRINL1A-like)
- LOC134483254 (DNA-directed RNA polymerase II subunit GRINL1A-like)
- LOC134483256 (DNA-directed RNA polymerase II subunit GRINL1A-like)
- LOC134483257 (DNA-directed RNA polymerase II subunit GRINL1A-like)
- LOC134483481 (DNA-directed RNA polymerase II subunit GRINL1A-like)
- LOC134483489 (DNA-directed RNA polymerase II subunit GRINL1A-like)
- LOC134483490 (DNA-directed RNA polymerase II subunit GRINL1A-like)
- LOC134483577 (DNA-directed RNA polymerase II subunit GRINL1A-like)
- LOC134483586 (DNA-directed RNA polymerase II subunit GRINL1A-like)
- LOC134483598 (DNA-directed RNA polymerase II subunit GRINL1A-like)
- LOC134483601 (DNA-directed RNA polymerase II subunit GRINL1A-like)
- Recql5 (RecQ like helicase 5)
- Taf10 (TATA-box binding protein associated factor 10)

GO term: transcription preinitiation complex
A protein-DNA complex composed of proteins binding promoter DNA to form the transcriptional preinitiation complex (PIC), the formation of which is a prerequisite for transcription.
Identifier: GO:0097550
Synonyms: DNA-templated transcriptional preinitiation complex; transcriptional pre-initiation complex; transcriptional preinitiation complex
Parent terms: is a protein-DNA complex
